Relations of Homo sapiens RHPN2P1 in curated interaction databases, through Pathway Commons

RHPN2P1 interacts with SNX27 (BioGRID) [PMID 34315543].